Gene list: protein palmitoylation (GO:0018345)
Species: Danio rerio
Database: FishEnrichr library GO Biological Process 2018
Set type: genes annotated to a Gene Ontology biological process

Genes (32):
- zdhhc14 (zDHHC palmitoyltransferase 14)
- zdhhc2 (zDHHC palmitoyltransferase 2)
- zdhhc9 (zDHHC palmitoyltransferase 9)
- zdhhc4 (zDHHC palmitoyltransferase 4)
- zdhhc1 (zDHHC palmitoyltransferase 1)
- zdhhc16a (zDHHC palmitoyltransferase 16a)
- zdhhc8b (zDHHC palmitoyltransferase 8b)
- selenok (selenoprotein K)
- zdhhc15b (zDHHC palmitoyltransferase 15b)
- golga7 (golgin A7)
- golga7ba (golgin A7 family, member Ba)
- zdhhc7 (zDHHC palmitoyltransferase 7)
- zdhhc12b (zDHHC palmitoyltransferase 12b)
- zdhhc5a (zDHHC palmitoyltransferase 5a)
- zgc:77880 (zgc:77880)
- zdhhc12a (zDHHC palmitoyltransferase 12a)
- zdhhc23a (zDHHC palmitoyltransferase 23a)
- zdhhc15a (zDHHC palmitoyltransferase 15a)
- zdhhc20a (zDHHC palmitoyltransferase 20a)
- zdhhc24 (zDHHC palmitoyltransferase 24)
- zdhhc16b (zDHHC palmitoyltransferase 16b)
- zdhhc5b (zDHHC palmitoyltransferase 5b)
- zdhhc22 (zDHHC palmitoyltransferase 22)
- zdhhc23b (zDHHC palmitoyltransferase 23b)
- zdhhc8a (zDHHC palmitoyltransferase 8a)
- golga7bb (golgin A7 family, member Bb)
- zdhhc18b (zDHHC palmitoyltransferase 18b)
- zdhhc20b (zDHHC palmitoyltransferase 20b)
- zdhhc3a (zDHHC palmitoyltransferase 3a)
- zdhhc6 (zDHHC palmitoyltransferase 6)
- zdhhc21 (zDHHC palmitoyltransferase 21)
- zdhhc3b (zDHHC palmitoyltransferase 3b)
